GO term: regulation of RNA stability
Species: Drosophila melanogaster
Database: Gene Ontology annotations
Description: Any process that modulates the propensity of RNA molecules to degradation. Includes processes that both stabilize and destabilize RNAs.
Identifier: GO:0043487
Parent terms: is a regulation of catabolic process; is a post-transcriptional regulation of gene expression; is a regulation of RNA metabolic process; is a regulation of biological quality
Regulates: regulates RNA catabolic process
Child terms with annotated genes: regulation of tRNA stability (2); regulation of mRNA stability (98); RNA stabilization (12); RNA destabilization (83)
Aspect: biological process
Evidence codes: IMP mutant phenotype

Genes annotated directly (1):
- Smg6 (Smg6): involved in, IMP PMID:22740637

Further genes annotated to more specific terms (103):
CG2124, larp, mir-124, PAN3, CG10341, mir-let7, Edc3, AGO1, Cnot4, CG9705, Kots, Not10, mir-92a, tej, smg, CG42458, mir-2b-1, mir-31a, mir-11, Pabp2, mir-964, mir-8, mir-137, Patr-1, CG42360,
krimp, AGO3, lin-28, spn-E, CG15262, mir-276a, mir-279, mir-277, Tailor, PAN2, aub, Syp, gw, mir-980, mir-9a, Ythdf, mir-965, osk, mir-ban, MTPAP, CG6576, Tis11, cu, Regnase-1, mir-969,
DCP2, CG2145, Mt2, Rcd-1, mir-bft, CG4619, piwi, Ge-1, mir-283, mkg-p, mir-5, Rcd-1r, Imp, me31B, pum, LSm1, mir-252, Marf1, Not1, AGO2, CG1677, Cyp40, Nab2, pcm, qin,
Pos, CG31759, mir-1, tapas, Dcps, mir-12, Not3, DCP1, roq, mir-9b, mir-210, mir-317, twin, Fmr1, bol, mir-1011, CG14618, Pop2, mir-263b, cup, mir-125, Not11, mbf1, CG31643, Rga,
CG46385, CG13850, Unr
